HSF1
Homo sapiens, Harmonizome dataset MotifMap Predicted Transcription Factor Targets

heat shock transcription factor 1. The product of this gene is a heat-shock transcription factor. Transcription of heat-shock genes is rapidly induced after temperature stress. Hsp90, by itself and/or associated with multichaperone complexes, is a major repressor of this gene. [provided by RefSeq, Jul 2008] (NCBI Entrez Gene Database, 3297)

Set type: transcription factor
Association: target gene-transcription factor associations predicted using known transcription factor binding site motifs
Measurement: association by computational motif search

Genes (50):
APBA1, ARMH4, ATXN1, CCDC126, CMIP, CREM, DCP1B, DDIT3, DNAJB5, DTNA, EEPD1, FAM204A, FLJ44635, FNDC9, GPBP1, GRM3, HRK, LARP4, LMO7, MIR107, MIR148A, MIR300, MIR3122, MIR4319, MIR4442,
MIR758, MIR889, MRC1, NGF, NR1D1, NR4A3, NXT2, OTX2-AS1, PCMT1, PIAS1, RASGRP3, RIMKLB, SNHG16, SNORA72, SNORD15A, SPO11, STAG2, TBR1, TFAP2D, TPI1P2, TPM1, TTN, UCHL1, VWC2L, ZNF106
